# Fentanyl Action Pathway

Organism: Rattus norvegicus
Source: PathWhiz, Enrichment Map gene sets
Note: members projected from human orthologs

Genes (27):
Cacna1a Cacna2d2 Scn10a Pomc Cacnb1 Adra1a Atp1b2 Slc6a4 Atp1a3 Oprm1 Atp1b3 Scn1b Pcsk2 Atp1a1 Slc6a3 Chrna4 Drd1 Atp1a4 Kcnd2 Htr1a Fxyd2 Grin2a Grin1 Slc6a2 Chrnb2
Atp1b1 Atp1a2

Identifier: PW000421
